Organism: Homo sapiens
Source: Gene Ontology annotations
Aspect: biological process
Further genes annotated only to more specific terms: 483
Evidence codes: IDA direct assay; IEA electronic annotation

Genes annotated directly (3):
- OR2C1 (olfactory receptor family 2 subfamily C member 1): involved in, IEA
- OR5AN1 (olfactory receptor family 5 subfamily AN member 1): involved in, IDA PMID:25901328
- OR5AR1 (olfactory receptor family 5 subfamily AR member 1): involved in, IEA

GO term: detection of chemical stimulus involved in sensory perception
The series of events in which a chemical stimulus is received and converted into a molecular signal as part of sensory perception.
Identifier: GO:0050907
Synonyms: sensory detection of chemical stimulus; sensory detection of chemical stimulus during sensory perception; sensory perception, sensory detection of chemical stimulus; sensory perception, sensory transduction of chemical stimulus; sensory transduction of chemical stimulus; sensory transduction of chemical stimulus during sensory perception
Parent terms: is a detection of chemical stimulus; is a detection of stimulus involved in sensory perception; part of sensory perception of chemical stimulus
Child terms with annotated genes: detection of chemical stimulus involved in sensory perception of smell (438); detection of chemical stimulus involved in sensory perception of taste (45); detection of chemical stimulus involved in sensory perception of pain (3)
